# regulation of secretion

Organism: Gallus gallus
Source: Gene Ontology annotations
Aspect: biological process
Evidence codes: IBA biological aspect of ancestor; IEA electronic annotation; ISS sequence or structural similarity

Any process that modulates the frequency, rate or extent of the controlled release of a substance from a cell or a tissue.

Genes annotated directly (4):
- ICA1 (islet cell autoantigen 1): involved in, IBA
- MYO6 (myosin VI): involved in, IEA; ISS
- POFUT2 (protein O-fucosyltransferase 2): involved in, IEA
- PTPRN (protein tyrosine phosphatase, receptor type N): involved in, IBA

Further genes annotated to more specific terms (254):
CPLX1, SYT6, DOC2B, CRHR1, SV2B, CHRNA6, GCK, CACNA1F, NPY2R, PTPN23, SYK, GCG, RFX6, NKX3-1, RHBDF1, HIP1R, GPR158, MC5R, STXBP1, LEP, CBARP, SLC2A2, PASK, TGFB1, DTNBP1,
KLF7, HCRT, CLOCK, GRIN2B, SNCA, ATP9A, GHSR, RAB21, CADPS2, CD2AP, STAM, SOX11, TLR4, BMP4, ADAM9, RIC1, GIP, LRRC8A, KCNJ11, RIMS2, NMB, WLS, BMP2, SLC38A2, KCNK16,
EDN3, CD200, SYT1, SYT15, CSPG5, EXPH5, GRP, CAPN10, AQP1, GDF9, GPRC6A, RAC1, TMEM181, RALA, DRD2, SNF8, TGFB3, DNAJC1, RAB28, A0A8V0ZHM1, EGF, TMED10, PPID, NOTCH1, RAB37,
A0A8V0X7R9, REST, SYT9, VPS35, INHBB, PNKD, HGS, PRKCB, GNAZ, ARF6, INFG, KCNQ1, C1QTNF3, RIMS3, A0A8V0YJ50, FGB, MIF, RAB3A, RIMS1, TGFB2, AACS, FBXL20, MYH10, VIP, FGR,
TM7SF3, RAP1B, SYTL4, GPER1, SPP1, ACSL3, NR3C1, CACNA2D1, ADRA2A, SV2C, BRSK1, P2RY2, SDC4, PLA2R1, SNX4, SYT11, EFNA5, STC1, SELENOT, PICK1, CACNB4, CACNG4, FUT11, SYT10, RAB7A,
MTNR1B, CCN3, HADH, INHA, G6PC2, CRHBP, STK39, C12orf4, INHBA, TNFSF11, FES, ABCB11, PARK2, FSHR, SERGEF, UNC13D, TNFRSF11A, GNRH1, RIMS4, NRG1, CHGA, CRY2, MLXIPL, ADCY5, SYT4,
ISL1, CYP19A1, FAM3D, DRD4, CHD7, HYAL3, LRRK2, CASK, KRT40, SCG5, IGF1, A0A8V0ZSH6, RAPGEF4, SLC4A8, CACNA1G, SYT17, PRL, VAMP3, FGG, LOC107051846, IL6, SDC1, P3H1, NPVF, NR1D1,
LAMP1, A0A8V1AB59, SYT8, AP1G1, CORIN, MCTP1, HNF4A, RAB11FIP1, A0A8V0XY91, ATP13A2, GAL, CARTPT, GJA1, DRD3, SIRT4, NOS2, SEPTIN4, FGF10, RBP4, ITGB2, FFAR4, LOC121110414, CD74, TCF7L2, SRRM3,
GHRL, NEUROD1, STXBP5L, CHMP2A, CADPS, NCKAP1L, VPS18, DVL1, C2CD2L, SSTR5, SDCBP, ABCG1, FBXO45, MCU, OPRK1, ERP29, RSAD2, DNM1L, CACNA1S, SYT7, FRMD4A, FOXO1, VPS4B, TRPM5, FUT10,
SYT13, ABCC8, AVPR1B, STX1A, RAB33B, HTR1A, BMP7, HTR1F, ADCY8, PLA2G10, TPCN2, KCNK9, RAB11FIP3, ANXA1, VPS4A, PREPL, RPH3A, MCTP2, RHBDF2, TGFBR2, RPH3AL, ANKRD1, SEPTIN2L, NR1H3, ADCYAP1,
STXBP4, ERBB3, GOLPH3L, C1QTNF1

Identifier: GO:0051046
Parent terms: is a regulation of transport
Regulates: regulates secretion
Child terms with annotated genes: regulation of peptide secretion (78); regulation of icosanoid secretion (7); regulation of excretion (4); regulation of saliva secretion (3); positive regulation of secretion (121); negative regulation of secretion (56); regulation of gastric acid secretion (2); regulation of mucus secretion (1); regulation of pancreatic juice secretion (2); regulation of bile acid secretion (1); regulation of secretion by cell (235)
